Organism: Danio rerio
Source: Alliance of Genome Resources disease annotations
Evidence codes: IEA electronic annotation

Associated genes (1):
- lss (lanosterol synthase (2,3-oxidosqualene-lanosterol cyclase)): implicated via orthology, IEA based on LSS (Hsa)

Disease: hypotrichosis 14
A hypotrichosis that is characterized by sparse to absent lanugo-like scalp hair, sparse and brittle eyebrows, and sparse eyelashes and body hair and that has material basis in homozygous or compound heterozygous mutation in the LSS gene on chromosome 21q22.
Identifier: DOID:0080582
Synonyms: HYPT14
Parent terms: is a hypotrichosis
